Organism: Mus musculus
Source: Mouse Genome Informatics, Mammalian Phenotype annotations of single-gene genotypes

Genes whose perturbation gives this phenotype (3):
- Wnt9a (WNT family member 9A): Wnt9a<tm1.1Chha>/Wnt9a<tm1.1Chha> PMID:16818445; Wnt9a<tm2Chha>/Wnt9a<tm2Chha> PMID:16818445
- Chrd (chordin): Chrd<tm1Emdr>/Chrd<tm1Emdr> PMID:12810603
- Runx2 (runt related transcription factor 2): Runx2<tm1Mjo>/Runx2<+> PMID:9182764

Phenotype: hyoid bone hypoplasia
decrease in the number of normal cells in normal arrangement in the hyoid bone, typically resulting in decreased size
Identifier: MP:0009899
Synonyms: hypoplastic hyoid bone; hypoplastic lingual bone; lingual bone hypoplasia; tongue bone hypoplasia
Parent terms: is a decreased hyoid bone size; is a facial bone hypoplasia
